Relations of Homo sapiens PTPN20 in curated interaction databases, through Pathway Commons

PTPN20 interacts with AATK (BioGRID) [PMID 28065597]; EGFR (BioGRID) [PMID 28065597]; ERBB3 (BioGRID) [PMID 28065597]; ERBB4 (BioGRID) [PMID 28065597]; GAPDHS (IntAct/BioGRID) [PMID 28514442]; KIT (BioGRID) [PMID 28065597]; PRH1 (BioGRID) [PMID 28675297]; PRH2 (BioGRID) [PMID 28675297]; PTPN1 (BioGRID) [PMID 28675297]; PTPN2 (BioGRID) [PMID 27432908]; PTPN6 (BioGRID) [PMID 28675297]; ROR2 (BioGRID) [PMID 28065597].